Organism: Drosophila melanogaster
Source: FlyEnrichr library GO Biological Process 2018
Set type: genes annotated to a Gene Ontology biological process

Genes (10):
Apoltp Npc2a Npc2b Npc2c Npc2d Npc2e Npc2f Npc2g Npc2h SerT

Gene list: organic hydroxy compound transport (GO:0015850)
